Disease: Uterine Hemorrhage
Species: Mus musculus
Database: Rat Genome Database disease ontology annotations
Description: Bleeding from blood vessels in the UTERUS, sometimes manifested as vaginal bleeding.
Identifier: DOID:9006889
Synonyms: Uterine Bleeding; Uterine Bleedings; Uterine Hemorrhages; Vaginal Bleeding; Vaginal Bleedings
Parent terms: is a uterine disease; is a Hemorrhage
Child terms with annotated genes: Menorrhagia (11); Metrorrhagia (1)
Evidence codes: IMP mutant phenotype

Genes annotated directly (1):
- F13a1 (coagulation factor XIII, A1 subunit): IMP PMID:12933578

Further genes annotated to more specific terms (12):
- Tgfbr2 (transforming growth factor, beta receptor II)
- Lyst (lysosomal trafficking regulator)
- Pik3ca (phosphatidylinositol-4,5-bisphosphate 3-kinase catalytic subunit alpha)
- F2 (coagulation factor II)
- Med12 (mediator complex subunit 12)
- Etv6 (ets variant 6)
- Itga2b (integrin alpha 2b)
- Nbeal2 (neurobeachin-like 2)
- Kcnc1 (potassium voltage gated channel, Shaw-related subfamily, member 1)
- Ap3d1 (adaptor-related protein complex 3, delta 1 subunit)
- Mrtfb (myocardin related transcription factor B)
- Ptpn11 (protein tyrosine phosphatase, non-receptor type 11)
